Organism: Homo sapiens
Source: ChEA3, ARCHS4 co-expression library
Content: the 300 genes whose expression follows the factor's most closely across public RNA-seq samples

Co-expressed genes (300):
MEF2B, WAS, SHKBP1, CSK, ICAM3, GMIP, GPSM3, FMNL1, LSP1, CORO1A, DOK3, EFHD2, ZDHHC18, NCF1C, VASP, ARRB2, GRK2, SPI1, LIMD2, NADK, GRK6, ABTB1, ADGRE5, RAC2, MYO1F,
NCF1, ARHGAP45, CYBA, MOB3A, PPP1R18, CEACAM3, RGS14, LCP1, NCF4, HLA-E, MMP25, NFAM1, ADAM8, R3HDM4, NCF1B, SIPA1, ARHGEF1, FGD3, CXCR1, HLA-B, CSF3R, HCLS1, RARA, RIN3, CCDC88B,
S1PR4, GNB2, SH3BP1, HLA-C, MSRB1, ARHGAP30, CFP, NBEAL2, ADGRG3, CYTH4, DCAF15, HCK, PPP6R1, LILRB3, DPEP2, CD37, SIGLEC5, SBNO2, TNFRSF10C, IMPDH1, TGFB1, FAM157A, TCIRG1, ABCA7, ZYX,
RHOG, SECTM1, PIK3CD, IFITM2, TYK2, XPO6, FLOT2, FPR1, PTPN6, MED25, ARAP1, LRRC25, TRABD, RASGRP4, FRAT1, CXCR2, GNAI2, HLA-A, STAT6, TBC1D10C, SMAP2, CSNK1G2, ATG16L2, RAB35, ELF4,
TFEB, MBOAT7, FGR, PKN1, RGS19, CARMIL2, LAPTM5, ALOX5, ZBTB7B, PROK2, SLC12A9, OGFR, AKNA, RPS6KA1, ARHGAP4, CNN2, IL4R, UBALD2, GLT1D1, FBRS, ITGB2, CD79A, PILRA, FFAR2, ZNF865,
PLCB2, RNF166, STXBP2, RNF167, SF3A2, PHOSPHO1, MAP3K11, ARHGAP27, FCGR3B, KLF2, TNFRSF1B, YPEL3, AQP9, ADGRE3, SASH3, OSCAR, SAP25, FRAT2, RASAL3, NCF2, NDOR1, LRP10, LRCH4, MKNK2, FPR2,
MYO1G, PRKCD, STK10, LILRA2, CYTH1, STX10, CD22, SELPLG, RAVER1, PFN1, STK40, VNN2, CRTC2, ACAP1, UNC13D, CD53, EHBP1L1, RAB43, WDTC1, B3GNT8, CLASRP, AP5B1, EHD1, OAZ1, TMC6,
JAML, RASSF5, MNDA, PSD4, LITAF, EVI2B, DENND1C, TAP1, PPP1R9B, PRR14, PARVG, TSPO, PARP10, RBM42, IRAG2, RASGRP2, LILRB2, SIGLEC14, ZNF787, S100A9, ELL, RAB5C, DHX34, FCRLA, SIRPB1,
NFKB2, C5AR1, DEF6, ZNF467, APBB1IP, PTAFR, RBM38, PXN, TALDO1, TBKBP1, COTL1, BCL3, UNC93B1, PPP4C, PBX2, ANAPC2, CNPPD1, INO80E, DYSF, TMC8, PTK2B, PRKD2, HCG27, EIF3G, CARD11,
TCF3, TMEM259, IRF9, SIRPB2, P2RY13, SELL, PRR13, EMP3, FAM78A, SUN2, NOP53, PLEKHO2, TNFRSF14, SHISA5, LY6E, ARAF, LILRA6, ANXA11, EML3, CNPY3, ATP2A3, HRH2, RALY, CD48, AGTRAP,
SF1, HDAC10, INPP5D, TLR9, APOBEC3A, TNFRSF1A, TAGLN2, TWF2, ADRM1, LILRA1, EGLN2, TMUB1, BAX, CCDC69, LGALS9, PNPLA6, ARHGEF18, ARHGAP25, TSC22D4, MARK2, COPE, TEPSIN, LILRA5, FOLR3, MAP3K3,
OXER1, CD79B, ABHD17A, DNM2, CAPZB, ARHGDIA, KLF16, RPL28, CCR3, GSDMD, MYO9B, RCSD1, TRIM25, PSTPIP1, PGLYRP1, LMF2, ARPC4, LYN, XAB2, SLC25A39, ISG20, TFE3, HK3, DOK1, CTDSP1

Transcription factor: BORCS8MEF2B
